Organism: Mus musculus
Source: miEAA, GO Annotations indirect mature

microRNAs (39):
- mmu-miR-762
- mmu-miR-3079-5p
- mmu-miR-484
- mmu-miR-546
- mmu-miR-532-5p
- mmu-miR-495-3p
- mmu-miR-150-5p
- mmu-miR-380-3p
- mmu-miR-124-3p
- mmu-miR-26a-5p
- mmu-miR-3110-5p
- mmu-miR-3083-5p
- mmu-miR-5125
- mmu-miR-3473c
- mmu-miR-181a-5p
- mmu-miR-1949
- mmu-miR-511-5p
- mmu-miR-1199-5p
- mmu-let-7b-5p
- mmu-miR-5123
- mmu-miR-382-5p
- mmu-miR-541-5p
- mmu-miR-3065-5p
- mmu-miR-326-3p
- mmu-miR-145a-5p
- mmu-miR-290a-5p
- mmu-miR-876-5p
- mmu-miR-136-5p
- mmu-miR-15a-5p
- mmu-miR-5127
- mmu-miR-301b-3p
- mmu-miR-292a-5p
- mmu-miR-298-5p
- mmu-miR-1192
- mmu-miR-330-5p
- mmu-miR-194-5p
- mmu-miR-709
- mmu-miR-5113
- mmu-miR-1896

microRNA set: extracellular matrix disassembly (GO:0022617)
